Organism: Canis lupus familiaris
Source: Gene Ontology annotations
Aspect: biological process
Evidence codes: IEA electronic annotation

Genes annotated directly (3):
- GP6 (glycoprotein VI platelet): involved in, IEA
- BMPR2 (bone morphogenetic protein receptor type 2): involved in, IEA
- STK11 (serine/threonine kinase 11): involved in, IEA

Further genes annotated to more specific terms (198):
SFRP2, PRCP, NUCLEOLIN, RAMP2, LAMA1, ACKR3, LOX, HPSE, PDPN, S1PR1, HOXA7, FZD4, KDR, NPPC, PDGFB, MMRN2, SOX17, PACSIN2, C1GALT1, HOXA1, GREM1, TBX2, SOX4, EDN1, COL18A1,
VEGFB, VEGFA, BMPR1A, HOXA3, CALD1, ADM2, FLT1, SMAD7, NOG, GNAI2, LOC609557, TGFB1, PDGFRA, EPHB1, SERPINF2, TCF21, RECK, TBX20, NKX3-1, JAM3, WFDC2, HEY1, MICALL1, LRP5, PROX1,
TGFB2, FOXF1, A0A8I3RUT4, FLT4, TCF7L2, ENG, RASA1, COL4A1, CD34, FOXH1, CRIPTO, CCM2, ANGPT1, TBX4, SOX18, FOXN1, SEMA3C, AMOT, PDGFA, RASIP1, ADTRP, TMEM201, PAXIP1, E2F8, BMP4,
PDGFRB, TMEM204, EGR3, SEMA3E, SAT1, ITGAV, LEPR, FOXC2, MED1, FBN1, NRARP, LEP, JAG2, JMJD6, CUL7, PTEN, EPHB3, SCN11A, NRCAM, ITGA5, PKD2, NDNF, LOC100856339, VEGFD, MYLK,
EPHB2, RNF213, PGF, SYK, PLXND1, SPRED1, EPHB4, CD93, GATA2, SCG2, EIF2AK3, ACVRL1, AMOTL2, GLMN, GATA6, NOTCH1, THY1, ITGB1BP1, SVEP1, NOTCH2, SLC31A1, FOXS1, CALCRL, GJA5, ANGPTL3,
ITGB8, ROBO4, THBS1, EDNRA, CCBE1, EGFL7, NPR2, PECAM1, CHRD, MYOCD, TFAP2B, AMOTL1, MCAM, GPLD1, RAPGEF2, VEGFC, LOC609612, E2F7, QKI, TIE1, SRF, AQP1, HAS2, CDH5, MESP1,
ANGPT2, EHD4, PDCL3, MINAR2, EFEMP2, TGFBR2, ESM1, ACTA2, HOXB13, PTK2B, STRA6, MYH9, OSR1, JAG1, NRP1, BCAM, DLL4, EFNB2, COL1A1, BMPER, NGFR, RAMP1, PTPN14, APOLD1, CCM2L,
MEIS1, ADGRA2, NAXE, TGFBI, EGF, LOC111093726, LGALS8, PKNOX1, GDF2, SERPINE1, ADIPOR2, NRP2, CDH13, EPHA2, LOC111092907, TEK, ITGA2B, DDIT3, PTPRB, EPAS1, MIA3, ERRFI1, HEY2

GO term: vasculature development
The process whose specific outcome is the progression of the vasculature over time, from its formation to the mature structure. The vasculature is an interconnected tubular multi-tissue structure that contains fluid that is actively transported around the organism.
Identifier: GO:0001944
Parent terms: is a system development; is a animal gross anatomical part developmental process; part of circulatory system development
Child terms with annotated genes: blood vessel development (187); lymph vessel development (13); vascular associated smooth muscle cell differentiation (9); lung vasculature development (6); retina vasculature development in camera-type eye (6); cerebellum vasculature development (1); renal system vasculature development (15)
